Organism: Homo sapiens
Source: Alliance of Genome Resources disease annotations
Evidence codes: IAGP association of genotype and phenotype; IEA electronic annotation

Associated genes (1):
- TBCD (tubulin folding cofactor D): implicated via orthology, IEA based on Tbcd (Dme) | implicated, IAGP

Disease: early onset progressive encephalopathy with brain atrophy and thin corpus callosum
An autosomal recessive intellectual developmental disorder characterized by onset at birth or in infancy of developmental delay, intellectual disability, seizures, secondary hypomyelination, cerebral atrophy, and thin corpus callosum that has material basis in homozygous or compound heterozygous mutation in the TBCD gene on chromosome 17q25.
Identifier: DOID:0070423
Synonyms: EARLY-ONSET PROGRESSIVE DIFFUSE BRAIN ATROPHY-MICROCEPHALY-MUSCLE WEAKNESS-OPTIC ATROPHY SYNDROME; PEBAT; TBCD-related condition; TBCD-RELATED DISORDERS
Parent terms: is a autosomal recessive intellectual developmental disorder; is a Atrophy; is a Nervous System Malformations
